Therapeutic Target Database, successful target

Drugs by highest clinical status
Approved: Hydralazine (modulator); Clonidine (inhibitor)
Phase 2: ASP8232 (inhibitor); BTT-1023
Discontinued in Phase 2: BI 1467335
Terminated: Vapaliximab
Investigative: Vapill (inhibitor); PSX-4206 (inhibitor); RTU-1096 (inhibitor); FP-1102 (inhibitor); 6-hydroxydopa quinone (inhibitor); PXS-4159 (inhibitor); LJP-1207 (inhibitor)

Function: Has semicarbazide-sensitive (SSAO) monoamine oxidase activity. May play a role in adipogenesis. Cell adhesion protein that participates in lymphocyte extravasation and recirculation by mediating the binding of lymphocytes to peripheral lymph node vascular endothelial cells in an L-selectin-independent fashion.
EC number: EC 1.4.3.21
Class: CH-NH(2) donor oxidoreductase
Synonyms: Vascular adhesion protein-1; Vascular adhesion protein 1; VAP1; VAP-1; Semicarbazide-sensitive amine oxidase; SSAO; Membrane primary amine oxidase; HPAO; Copper amine oxidase
Gene: AOC3
Target: Membrane copper amine oxidase (AOC3)
